# negative regulation of neurotransmitter secretion

Organism: Homo sapiens
Source: Harmonizome dataset GO Biological Process Annotations
Set type: biological process
Association: gene-biological process associations from curated gene annotations
Measurement: association by literature curation

Any process that stops, prevents, or reduces the frequency, rate or extent of the regulated release of a neurotransmitter. (Gene Ontology, GO_0046929)

Genes (7):
HTR6, SYT11, BRAF, NF1, RAP1B, SLC30A1, RAP1A

Link: http://amigo.geneontology.org/amigo/term/GO:0046929
